Organism: Homo sapiens
Source: DoRothEA, low-confidence levels D and E
Confidence scale: A (highest, curated) to E (lowest, predicted from motifs or co-expression)

Confidence E, positive mode of regulation (275):
ANAPC5, ANGEL1, ANGEL2, ANKRA2, ANKRD49, AP5M1, APPBP2, ARHGAP12, ARMCX5, ATF6B, BBOF1, BCLAF3, BKGD, BRD8, CARD8, CARF, CASP8AP2, CBR4, CCDC138, CCDC14, CCDC39, CCDC66, CCDC77, CCDC93, CD46,
CDK13, CEP295, CFAP44, CLK4, CMTR1, CMTR2, CNTRL, COG6, COQ6, COX11, COX18, CREBZF, CYP2R1, DCLRE1C, DDX17, DENND11, DFFB, DHX16, DNAI4, DNAJC10, DOP1A, DSN1, EDRF1, EIF1, ELMOD3,
ENOSF1, ENTPD5, ERCC3, FAM111A, FAM120B, FAM76B, FANCM, FBXO22, FBXO38, FBXO9, FBXW2, FKBP15, FYRD1, GAB3, GCC2, GLT8D1, GMCL1, GOLGA1, GOLGB1, GON4L, GOPC, GPALPP1, GPBP1L1, HEATR5B, HELQ,
HEXIM1, IFT80, IL16, INTS6L, IRAK4, IREB2, JKAMP, KDM8, KIAA0753, KIN, KMT5B, KRIT1, LETMD1, LMLN, LRRC27, MBD4, MBD6, MBTD1, MCEE, MED23, METTL17, MFSD8, MIS12, MIS18BP1, MON2,
MR1, MRE11, MRI1, MRPS14, MSL1, MTBP, MTFMT, MTNAP1, MTRF1, NAA40, NBPF11, NBPF12, NCBP3, NFATC2IP, NHLRC3, NLRC3, NR2C2, NSMCE4A, NSUN3, NUP214, NUP43, ORC2, ORMDL1, PABIR2, PAN3,
PCBD2, PEX1, PEX11B, PGBD4, PHF12, PHKA2, PIGB, PIGG, PIK3C3, PMS1, POGZ, POLA2, POLI, PPIL2, PPIP5K2, PPP1R10, PPWD1, PRP4K, PRPF38B, PUS7L, QRICH1, RAD17, RAD51D, RALGAPB, RASA1,
RBBP4, RBM26, RBM45, RBMX, RCBTB1, RELCH, S100PBP, SACM1L, SANBR, SAXO6, SCYL3, SDCCAG8, SECISBP2, SENP7, SEPSECS, SETD4, SETDB1, SETDB2, SHLD2, SIKE1, SLC15A2, SLC18B1, SLC24A1, SLC35B3, SLC9A8,
SLF2, SLFN12, SLTM, SMARCAD1, SMIM10L2A, SMIM7, SNX14, SPDL1, SPG11, SPIN3, SPMIP4, SRBD1, STOX2, SYNJ2BP, SYNRG, TASOR, TBCEL, TBP, TCEANC2, THSD1, THUMPD1, TIA1, TIMCC, TMEM218, TMEM220,
TMX3, TNRC6A, TOPBP1, TPP2, TRAPPC11, TRAPPC13, TRIM13, TRMT10B, TTC13, TTC14, TTC31, TUBGCP3, TUBGCP6, UPF3A, USP15, USP33, USP48, VMAC, VPS39, VPS45, VPS52, VSTM5, WASHC2C, WDR11, WDR35,
WDR5B, ZBTB14, ZDHHC24, ZDHHC6, ZKSCAN3, ZKSCAN4, ZKSCAN8, ZMYM1, ZNF175, ZNF182, ZNF19, ZNF214, ZNF224, ZNF225, ZNF226, ZNF251, ZNF280D, ZNF33A, ZNF345, ZNF354C, ZNF396, ZNF43, ZNF449, ZNF45, ZNF497,
ZNF525, ZNF528, ZNF530, ZNF585B, ZNF596, ZNF599, ZNF606, ZNF611, ZNF621, ZNF641, ZNF674, ZNF7, ZNF701, ZNF707, ZNF711, ZNF740, ZNF765, ZNF780A, ZNF808, ZNF839, ZNF84, ZNF846, ZNF85, ZSCAN29, ZSCAN30

Transcription factor: ZNF75D (zinc finger protein 75D)
